vesicle fusion
Aspergillus nidulans FGSC A4, Gene Ontology annotations

Fusion of the membrane of a transport vesicle with its target membrane.

Identifier: GO:0006906
Parent terms: is a vesicle organization; is a organelle membrane fusion; part of vesicle-mediated transport
Child terms with annotated genes: endosomal vesicle fusion (4); Golgi vesicle fusion to target membrane (1); vesicle fusion with Golgi apparatus (5); autophagosome-lysosome fusion (1); vesicle fusion to plasma membrane (1)
Aspect: biological process
Evidence codes: IBA biological aspect of ancestor; IEA electronic annotation

Genes annotated directly (3):
- ANIA_01973 (v-SNARE protein VTI1): involved in, IEA
- ANIA_05127 (SNARE domain- containing protein): involved in, IEA
- ANIA_08488 (palmitoyltransferase YKT6): involved in, IEA

Genes annotated directly: involved in, IBA (9):
ANIA_02419, tlgB, ANIA_04551, ANIA_08769, ANIA_02169, ANIA_01229, ANIA_09526, ANIA_00571, ANIA_04416

Further genes annotated to more specific terms (9):
ANIA_06531, ANIA_10878, ANIA_04876, ANIA_00763, ANIA_00706, sly1, ANIA_03842, ANIA_00244, ANIA_05169
